Phenotype: resistance to chemicals: decreased (dimethyl sulfoxide)
Species: Saccharomyces cerevisiae S288C
Database: Saccharomyces Genome Database phenotype annotations
Parent terms: is a resistance to chemicals: decreased

Genes whose perturbation gives this phenotype (393):
- SIN4: null, heterozygous diploid, systematic mutation set PMID:14718172; null, systematic mutation set PMID:23157175
- LHS1: null, systematic mutation set PMID:23157175
- MMS22: null, systematic mutation set PMID:23157175
- RPS9B: null, systematic mutation set PMID:23157175
- SPT3: null, systematic mutation set PMID:23157175
- VPS20: null, systematic mutation set PMID:23157175
- CKB2: null, systematic mutation set PMID:23157175
- HIT1 (Hit1p): null, systematic mutation set PMID:23157175
- RPL21B: null, systematic mutation set PMID:23157175
- UMP1: null, systematic mutation set PMID:23157175
- VPS72: null, systematic mutation set PMID:23157175
- ARD1 (peptide alpha-N-acetyltransferase complex A subunit ARD1): null, systematic mutation set PMID:23157175
- PEP1 (type I sorting receptor): null, systematic mutation set PMID:23157175
- VPS25: null, systematic mutation set PMID:23157175
- PRE9: null, systematic mutation set PMID:23157175
- YND1: null, systematic mutation set PMID:23157175
- LHP1 (tRNA maturation protein LHP1): reduction of function, systematic mutation set PMID:34663920
- LSM6: null, systematic mutation set PMID:23157175
- SAM37: null, systematic mutation set PMID:23157175
- MAP1: null, systematic mutation set PMID:23157175
- RSC1: null, systematic mutation set PMID:23157175
- PMR1: null, systematic mutation set PMID:23157175
- TRK1: null, heterozygous diploid, systematic mutation set PMID:14718172
- CDC73: null, systematic mutation set PMID:23157175
- SGF73: null, systematic mutation set PMID:23157175
- GUP1 (O-acyltransferase): null, systematic mutation set PMID:23157175
- BUD28: null, systematic mutation set PMID:23157175
- SKY1: null, systematic mutation set PMID:23157175; reduction of function, systematic mutation set PMID:34663920
- CYS3: null, systematic mutation set PMID:23157175
- POP4 (RNase P/RNase MRP complex subunit): null, heterozygous diploid, systematic mutation set PMID:14718172
- PCL7: null, systematic mutation set PMID:23157175
- PIL1: null, systematic mutation set PMID:23157175
- EMP47: null, systematic mutation set PMID:23157175
- KDX1: null, heterozygous diploid, systematic mutation set PMID:14718172
- PAT1: null, systematic mutation set PMID:23157175
- AIM19 (Aim19p): null, systematic mutation set PMID:23157175
- CKB1: null, systematic mutation set PMID:23157175
- SFP1 (zinc-coordinating transcription factor SFP1): null, systematic mutation set PMID:23157175
- DGK1: null, systematic mutation set PMID:23157175
- YOR331C: null, systematic mutation set PMID:23157175
- OCA1: null, systematic mutation set PMID:23157175
- SRN2: null, systematic mutation set PMID:23157175
- ECM14: null, heterozygous diploid, systematic mutation set PMID:14718172
- RMD1: null, systematic mutation set PMID:23157175
- BRO1: null, systematic mutation set PMID:23157175
- RTR1: null, systematic mutation set PMID:23157175
- RTC1: null, systematic mutation set PMID:23157175
- LSP1: reduction of function, systematic mutation set PMID:34663920
- STE11: reduction of function, systematic mutation set PMID:34663920
- ACA1 (Aca1p): null, heterozygous diploid, systematic mutation set PMID:14718172
- ASF1: null, systematic mutation set PMID:23157175
- VAM10 (Vam10p): null, systematic mutation set PMID:23157175
- POP2: null, systematic mutation set PMID:23157175
- FYV10: null, systematic mutation set PMID:23157175
- YNL203C: null, systematic mutation set PMID:23157175
- CIK1: null, systematic mutation set PMID:23157175
- VPS33 (tethering complex ATP-binding subunit VPS33): null, systematic mutation set PMID:23157175
- SWR1: null, systematic mutation set PMID:23157175
- VPS8 (CORVET complex membrane-binding subunit VPS8): null, systematic mutation set PMID:23157175
- FZF1: null, heterozygous diploid, systematic mutation set PMID:14718172
- YGL218W: null, systematic mutation set PMID:23157175
- ROM2: null, systematic mutation set PMID:23157175
- HTZ1: null, systematic mutation set PMID:23157175
- STP22: null, systematic mutation set PMID:23157175
- SOH1 (mediator complex subunit SOH1): null, systematic mutation set PMID:23157175
- FYV4: null, systematic mutation set PMID:23157175
- RPL36A: null, systematic mutation set PMID:23157175
- NUM1: null, systematic mutation set PMID:23157175
- PKH2: null, systematic mutation set PMID:23157175
- VPS75: null, systematic mutation set PMID:23157175
- CPT1: null, systematic mutation set PMID:23157175
- SET3: null, systematic mutation set PMID:23157175
- BUD26: null, systematic mutation set PMID:23157175
- CCS1: null, systematic mutation set PMID:23157175
- SGS1: null, systematic mutation set PMID:23157175
- MAK10: null, systematic mutation set PMID:23157175
- DEG1: null, systematic mutation set PMID:23157175
- YGL072C: null, systematic mutation set PMID:23157175
- RPL11B: null, systematic mutation set PMID:23157175
- MON1: null, systematic mutation set PMID:23157175
- SIT4: null, systematic mutation set PMID:23157175; reduction of function, systematic mutation set PMID:34663920
- YLR358C: null, systematic mutation set PMID:23157175
- TMA46 (translation machinery-associated protein TMA46): null, systematic mutation set PMID:23157175
- CHL4: null, systematic mutation set PMID:23157175
- ARC18: null, systematic mutation set PMID:23157175
- SIC1: null, systematic mutation set PMID:23157175; reduction of function, systematic mutation set PMID:34663920
- DIA4: null, heterozygous diploid, systematic mutation set PMID:14718172
- YDL041W: null, systematic mutation set PMID:23157175
- ILM1: null, systematic mutation set PMID:23157175
- VPS60: null, systematic mutation set PMID:23157175
- VID28: null, systematic mutation set PMID:23157175
- RCI37: null, systematic mutation set PMID:23157175
- YAP3: null, systematic mutation set PMID:23157175
- TIM18: null, heterozygous diploid, systematic mutation set PMID:14718172
- IPK1: null, systematic mutation set PMID:23157175
- BUB1: null, systematic mutation set PMID:23157175
- CTF19 (Ctf19p): null, systematic mutation set PMID:23157175
- FYV5: null, systematic mutation set PMID:23157175
- MRPL20: null, systematic mutation set PMID:23157175
- HFM1 (DNA helicase): null, systematic mutation set PMID:23157175
- SGF29: null, systematic mutation set PMID:23157175
- YCL074W: null, systematic mutation set PMID:23157175
- RPS19A: null, systematic mutation set PMID:23157175
- SWM2: null, systematic mutation set PMID:23157175
- GPH1 (glycogen phosphorylase): null, systematic mutation set PMID:23157175
- CDC31: null, heterozygous diploid, systematic mutation set PMID:14718172
- DPP1: null, systematic mutation set PMID:23157175
- STB5: null, classical genetics PMID:31015336
- GDB1: null, systematic mutation set PMID:23157175
- YNR025C: null, systematic mutation set PMID:23157175
- RTF1: null, systematic mutation set PMID:23157175
- SYO1: null, systematic mutation set PMID:23157175
- EMP24: null, systematic mutation set PMID:23157175
- STV1: null, systematic mutation set PMID:23157175
- RVS161: null, systematic mutation set PMID:23157175
- SLG1: null, systematic mutation set PMID:23157175
- NUP188: null, systematic mutation set PMID:23157175
- YML009W-B: null, systematic mutation set PMID:23157175
- HIR2: null, systematic mutation set PMID:23157175
- RPA49: null, systematic mutation set PMID:23157175; reduction of function, systematic mutation set PMID:34663920
- RAI1: null, systematic mutation set PMID:23157175
- SWC7: null, systematic mutation set PMID:23157175
- RUD3: null, systematic mutation set PMID:23157175
- VPS1: null, systematic mutation set PMID:23157175
- VPS74: reduction of function, systematic mutation set PMID:34663920
- NPT1: null, systematic mutation set PMID:23157175
- LSM7: null, systematic mutation set PMID:23157175
- OPI8 (Dubious open reading frame; unlikely to encode a functional protein, based on available experimental and comparative sequence data; partially overlaps verified gene DID2/YKR035W-A): null, systematic mutation set PMID:23157175
- ORM2: null, systematic mutation set PMID:23157175
- RGL1: null, systematic mutation set PMID:23157175
- AHC1: null, systematic mutation set PMID:23157175
- VPS9: null, systematic mutation set PMID:23157175
- ARP6: null, systematic mutation set PMID:23157175
- YEL014C: null, heterozygous diploid, systematic mutation set PMID:14718172
- TOM7: null, systematic mutation set PMID:23157175
- SNT309: null, systematic mutation set PMID:23157175
- DCR2: null, systematic mutation set PMID:23157175
- SAC3: null, systematic mutation set PMID:23157175
- CAF20: null, systematic mutation set PMID:23157175
- SNU66: null, systematic mutation set PMID:23157175
- SNT1: null, systematic mutation set PMID:23157175
- HSP150: null, systematic mutation set PMID:23157175
- MVB12: null, systematic mutation set PMID:23157175
- FAR10: null, systematic mutation set PMID:23157175
- IFM1: null, systematic mutation set PMID:23157175
- MUD2: null, systematic mutation set PMID:23157175
- LTE1: null, systematic mutation set PMID:23157175
- AIM10 (putative proline--tRNA ligase AIM10): null, systematic mutation set PMID:23157175
- CIN8: null, heterozygous diploid, systematic mutation set PMID:14718172; null, systematic mutation set PMID:23157175
- HTA1: null, systematic mutation set PMID:23157175
- HOS2: null, systematic mutation set PMID:23157175
- SCP160: null, systematic mutation set PMID:23157175
- INO1: reduction of function, systematic mutation set PMID:34663920
- IDP1: null, systematic mutation set PMID:23157175
- MDM20: null, classical genetics PMID:16467477; null, systematic mutation set PMID:23157175
- CHC1: null, systematic mutation set PMID:23157175
- JNM1: null, systematic mutation set PMID:23157175
- VPS29: null, systematic mutation set PMID:23157175
- TRS85: null, systematic mutation set PMID:23157175
- PEX1 (AAA family ATPase peroxin 1): null, systematic mutation set PMID:23157175
- RPS6A: null, systematic mutation set PMID:23157175
- PBS2: null, systematic mutation set PMID:23157175
- RPS7A: null, systematic mutation set PMID:23157175
- MCM2: null, heterozygous diploid, systematic mutation set PMID:14718172
- PSY4 (Psy4p): null, systematic mutation set PMID:23157175
- VPS28: null, systematic mutation set PMID:23157175
- SND3: null, systematic mutation set PMID:23157175
- RPL43A (60S ribosomal protein eL43 RPL43A): null, systematic mutation set PMID:23157175
- SEC22: null, systematic mutation set PMID:23157175
- MET32 (Met32p): null, systematic mutation set PMID:23157175
- EAF1: null, systematic mutation set PMID:23157175
- ERG6: null, systematic mutation set PMID:23157175; reduction of function, systematic mutation set PMID:34663920
- FMC1: null, systematic mutation set PMID:23157175
- SWI5: null, systematic mutation set PMID:23157175
- YNL184C: null, systematic mutation set PMID:23157175
- GLY1: null, systematic mutation set PMID:23157175
- SFB2: null, systematic mutation set PMID:23157175
- PEX32: null, systematic mutation set PMID:23157175
- TAF9 (chromatin modification protein): null, heterozygous diploid, systematic mutation set PMID:14718172
- CHS7: null, systematic mutation set PMID:23157175
- RCE1: null, systematic mutation set PMID:23157175
- VPS16: null, systematic mutation set PMID:23157175
- HNT3: null, systematic mutation set PMID:23157175
- ALF1: null, systematic mutation set PMID:23157175
- SQS1: reduction of function, systematic mutation set PMID:34663920
- VPS21: null, systematic mutation set PMID:23157175
- FBP26: null, systematic mutation set PMID:23157175
- RAD6: null, systematic mutation set PMID:23157175
- GTA1: null, systematic mutation set PMID:23157175
- VPS13: null, systematic mutation set PMID:23157175
- INA22: null, systematic mutation set PMID:23157175
- BOP2: null, systematic mutation set PMID:23157175
- ICE2 (Ice2p): null, systematic mutation set PMID:23157175
- LSM1: null, systematic mutation set PMID:23157175
- BIM1: reduction of function, systematic mutation set PMID:34663920
- SRB2: null, systematic mutation set PMID:23157175
- ARP8: null, systematic mutation set PMID:23157175
- SYS1: null, systematic mutation set PMID:23157175
- HTB2 (histone H2B): null, systematic mutation set PMID:23157175
- YPR130C: null, systematic mutation set PMID:23157175
- VRP1: null, systematic mutation set PMID:23157175
- VAM3: null, systematic mutation set PMID:23157175
- SWI3: reduction of function, systematic mutation set PMID:34663920
- TPS1: null, systematic mutation set PMID:23157175
- MON2: null, systematic mutation set PMID:23157175
- IKI3: null, systematic mutation set PMID:23157175
- SLK19: null, systematic mutation set PMID:23157175
- COG7: null, heterozygous diploid, systematic mutation set PMID:14718172; null, systematic mutation set PMID:23157175
- RPA34: null, systematic mutation set PMID:23157175
- CCR4: null, systematic mutation set PMID:23157175
- HOG1 (mitogen-activated protein kinase HOG1): reduction of function, systematic mutation set PMID:34663920
- RET1 (DNA-directed RNA polymerase III core subunit RET1): null, heterozygous diploid, systematic mutation set PMID:14718172
- BUD27: null, systematic mutation set PMID:23157175
- MIY3: null, heterozygous diploid, systematic mutation set PMID:14718172
- EAF3: null, systematic mutation set PMID:23157175
- DED81: null, heterozygous diploid, systematic mutation set PMID:14718172
- YCL007C: null, systematic mutation set PMID:23157175
- HTB1: null, heterozygous diploid, systematic mutation set PMID:14718172
- ZAP1: null, systematic mutation set PMID:23157175
- GDA1: null, systematic mutation set PMID:23157175
- RPL40A: null, systematic mutation set PMID:23157175
- EMA17 (Ema17p): null, systematic mutation set PMID:23157175
- VPS65: null, systematic mutation set PMID:23157175
- ELO3: null, systematic mutation set PMID:23157175
- IRC10: null, heterozygous diploid, systematic mutation set PMID:14718172
- URE2: null, systematic mutation set PMID:23157175
- SEM1: null, systematic mutation set PMID:23157175
- TOP1: null, heterozygous diploid, systematic mutation set PMID:14718172
- SNF7: null, systematic mutation set PMID:23157175
- YPL080C: null, systematic mutation set PMID:23157175
- THI20: null, heterozygous diploid, systematic mutation set PMID:14718172
- GCD2: null, heterozygous diploid, systematic mutation set PMID:14718172
- YNL198C: null, systematic mutation set PMID:23157175
- CHO1: reduction of function, systematic mutation set PMID:34663920
- VPS35: null, systematic mutation set PMID:23157175
- CTF3: null, systematic mutation set PMID:23157175
- EMI2: null, systematic mutation set PMID:23157175
- VPS71: null, systematic mutation set PMID:23157175
- HER2: null, systematic mutation set PMID:23157175
- SRB5: null, systematic mutation set PMID:23157175
- RPO31: null, heterozygous diploid, systematic mutation set PMID:14718172
- SSE1: null, systematic mutation set PMID:23157175
- YFL013W-A: null, systematic mutation set PMID:23157175
- DID2: null, systematic mutation set PMID:23157175
- MAK32: null, heterozygous diploid, systematic mutation set PMID:14718172
- YVH1: null, systematic mutation set PMID:23157175
- NNF2: null, systematic mutation set PMID:23157175
- SPT21: null, systematic mutation set PMID:23157175
- GAS1: null, systematic mutation set PMID:23157175
- PDE2: null, systematic mutation set PMID:23157175
- MEP1: null, heterozygous diploid, systematic mutation set PMID:14718172
- VPS36: null, systematic mutation set PMID:23157175
- PEP3: null, systematic mutation set PMID:23157175
- PFK26: null, systematic mutation set PMID:23157175
- DUS4: null, heterozygous diploid, systematic mutation set PMID:14718172
- NCL1 (tRNA (cytosine-C5-)-methyltransferase): null, systematic mutation set PMID:23157175
- REE1: null, systematic mutation set PMID:23157175
- BUD2: null, systematic mutation set PMID:23157175
- YLR235C: null, systematic mutation set PMID:23157175
- ATG36: null, systematic mutation set PMID:23157175
- ICS3: null, classical genetics PMID:37164009
- HUR1: null, systematic mutation set PMID:23157175
- EAP1: null, systematic mutation set PMID:23157175
- CDH1: null, systematic mutation set PMID:23157175
- YBL083C: null, systematic mutation set PMID:23157175
- YPR1: null, systematic mutation set PMID:23157175
- CKA1: null, systematic mutation set PMID:23157175
- TOM5: null, systematic mutation set PMID:23157175
- SHE4 (She4p): null, systematic mutation set PMID:23157175
- MMM1: null, systematic mutation set PMID:23157175
- NUP2: null, systematic mutation set PMID:23157175
- SWM1: null, systematic mutation set PMID:23157175
- TGS1: null, systematic mutation set PMID:23157175
- POP5: null, heterozygous diploid, systematic mutation set PMID:14718172
- SET2: null, systematic mutation set PMID:23157175
- SWP82: null, systematic mutation set PMID:23157175
- BRE1 (E3 ubiquitin-protein ligase BRE1): null, systematic mutation set PMID:23157175
- SDO1: null, heterozygous diploid, systematic mutation set PMID:14718172
- TRS33: null, systematic mutation set PMID:23157175
- MET14: null, heterozygous diploid, systematic mutation set PMID:14718172
- SBP1: null, systematic mutation set PMID:23157175
- YMR306C-A: null, heterozygous diploid, systematic mutation set PMID:14718172
- SAS2: null, systematic mutation set PMID:23157175
- NFT1: null, systematic mutation set PMID:23157175
- SOD2: null, systematic mutation set PMID:23157175
- VOA1: null, systematic mutation set PMID:23157175
- YLR374C: null, systematic mutation set PMID:23157175
- ATG15: null, systematic mutation set PMID:23157175
- SWI4: null, systematic mutation set PMID:23157175
- YPR050C: null, systematic mutation set PMID:23157175
- NSG2: reduction of function, systematic mutation set PMID:34663920
- VPS38: null, systematic mutation set PMID:23157175
- YNL296W: null, systematic mutation set PMID:23157175
- HAT1: null, systematic mutation set PMID:23157175
- TMC1: null, systematic mutation set PMID:23157175
- FRE5: null, heterozygous diploid, systematic mutation set PMID:14718172
- VID22: null, systematic mutation set PMID:23157175
- VAM7 (Vam7p): null, systematic mutation set PMID:23157175
- TYE7: null, systematic mutation set PMID:23157175
- NAT1: null, systematic mutation set PMID:23157175
- AIM26 (Aim26p): null, systematic mutation set PMID:23157175
- RNH202: null, systematic mutation set PMID:23157175
- YLR402W: null, heterozygous diploid, systematic mutation set PMID:14718172; null, systematic mutation set PMID:23157175
- VPS53: null, systematic mutation set PMID:23157175
- YHR139C-A: null, heterozygous diploid, systematic mutation set PMID:14718172
- RPL12A: null, systematic mutation set PMID:23157175
- YJR038C: null, systematic mutation set PMID:23157175
- RAD27: null, systematic mutation set PMID:23157175
- SOP4: null, systematic mutation set PMID:23157175
- CBC2: null, systematic mutation set PMID:23157175
- CCZ1: null, systematic mutation set PMID:23157175
- VMA2: null, systematic mutation set PMID:23157175
- TSA1 (thioredoxin peroxidase TSA1): null, heterozygous diploid, systematic mutation set PMID:14718172
- RBL2 (Rbl2p): null, systematic mutation set PMID:23157175
- TRE2: null, heterozygous diploid, systematic mutation set PMID:14718172
- ARL3: null, systematic mutation set PMID:23157175
- PRS4: null, heterozygous diploid, systematic mutation set PMID:14718172
- UBP6: null, systematic mutation set PMID:23157175
- YML094C-A: null, systematic mutation set PMID:23157175
- CDC10: null, systematic mutation set PMID:23157175
- MCM22: null, systematic mutation set PMID:23157175
- MNN11: null, systematic mutation set PMID:23157175
- VPS3: null, systematic mutation set PMID:23157175
- LDB19: null, systematic mutation set PMID:23157175
- PLC1: null, systematic mutation set PMID:23157175
- IRS4 (Irs4p): null, systematic mutation set PMID:23157175
- FPS1: null, systematic mutation set PMID:23157175
- SPT10: null, systematic mutation set PMID:23157175
- RAD50: null, systematic mutation set PMID:23157175
- OMS1: null, systematic mutation set PMID:23157175
- BAG7: null, systematic mutation set PMID:23157175
- SWC3: null, systematic mutation set PMID:23157175
- POL32: null, systematic mutation set PMID:23157175
- YAK1: null, systematic mutation set PMID:23157175
- NAP1: null, systematic mutation set PMID:23157175
- PIG1: null, systematic mutation set PMID:23157175
- CIR2: null, heterozygous diploid, systematic mutation set PMID:14718172
- IML3: null, systematic mutation set PMID:23157175
- ARL1: null, systematic mutation set PMID:23157175
- VPS63: null, systematic mutation set PMID:23157175
- SCH9 (serine/threonine protein kinase SCH9): reduction of function, systematic mutation set PMID:34663920
- ERP1: null, systematic mutation set PMID:23157175
- VPS61: null, systematic mutation set PMID:23157175
- IES6: null, systematic mutation set PMID:23157175
- FKS1 (1,3-beta-D-glucan synthase): null, systematic mutation set PMID:23157175
- RPL24B: null, systematic mutation set PMID:23157175
- EFT2: reduction of function, systematic mutation set PMID:34663920
- ELA1 (elongin A): null, heterozygous diploid, systematic mutation set PMID:14718172
- WSC2: null, systematic mutation set PMID:23157175
- RML2: null, systematic mutation set PMID:23157175
- PDR15 (ATP-binding cassette multidrug transporter PDR15): overexpression, classical genetics PMID:23523622
- YJL169W: null, systematic mutation set PMID:23157175
- GCD7: null, heterozygous diploid, systematic mutation set PMID:14718172
- DFP4: null, systematic mutation set PMID:23157175
- RTT103: null, systematic mutation set PMID:23157175
- MCM21: null, systematic mutation set PMID:23157175
- PAL1: null, heterozygous diploid, systematic mutation set PMID:14718172
- RPP1B: null, systematic mutation set PMID:23157175
- CSM1: null, systematic mutation set PMID:23157175
- RSC2: null, systematic mutation set PMID:23157175
- BCK1: null, systematic mutation set PMID:23157175
- RPC53: reduction of function, systematic mutation set PMID:34663920
- MAD1: null, systematic mutation set PMID:23157175
- RIT1: null, heterozygous diploid, systematic mutation set PMID:14718172
- VPS5 (sorting nexin 1): null, systematic mutation set PMID:23157175
- LAS21: null, systematic mutation set PMID:23157175
- YCR087C-A: reduction of function, systematic mutation set PMID:34663920
- SNX3: null, systematic mutation set PMID:23157175
- BNI4: null, systematic mutation set PMID:23157175
- NHP6A: null, systematic mutation set PMID:23157175
- YRB2: null, heterozygous diploid, systematic mutation set PMID:14718172
- MME1: null, systematic mutation set PMID:23157175
- SEC28: null, heterozygous diploid, systematic mutation set PMID:14718172; null, systematic mutation set PMID:23157175
- PEP8: null, systematic mutation set PMID:23157175
- ARP1 (actin-related protein 1): null, systematic mutation set PMID:23157175
- SYP1: null, systematic mutation set PMID:23157175
- VPS51: null, systematic mutation set PMID:23157175
- SWD1: null, systematic mutation set PMID:23157175
- RAD52: null, systematic mutation set PMID:23157175
- MTC1: null, systematic mutation set PMID:23157175
- VTA1: null, systematic mutation set PMID:23157175
- TLG2: null, systematic mutation set PMID:23157175
- YPR096C: null, classical genetics PMID:37164009
- BDF1 (chromatin-binding protein BDF1): null, systematic mutation set PMID:23157175
- PGD1: null, systematic mutation set PMID:23157175
- RKM4: null, systematic mutation set PMID:23157175
- HAL9: null, systematic mutation set PMID:23157175
- NUP60: null, systematic mutation set PMID:23157175
- ERV14: null, systematic mutation set PMID:23157175
- CEX1: null, systematic mutation set PMID:23157175
- YGL034C: null, systematic mutation set PMID:23157175
- RRG8: null, systematic mutation set PMID:23157175
- GOS1 (Gos1p): null, systematic mutation set PMID:23157175
